Human rhinovirus B3 1B (VP2)
Homo sapiens, Enrichr library Virus-Host PPI P-HIPSTer 2020

Set type: human proteins that interact, or are predicted to interact, with a virus or viral protein
Resource: http://phipster.org/

Genes (22):
- APP (amyloid beta precursor protein)
- C4BPA (complement component 4 binding protein alpha)
- CD101 (CD101 molecule)
- CD46 (CD46 molecule)
- CD55 (CD55 molecule (Cromer blood group))
- CSMD3 (CUB and Sushi multiple domains 3)
- CSNK2A1 (casein kinase 2 alpha 1)
- ESR1 (estrogen receptor 1)
- FN1 (fibronectin 1)
- GRB2 (growth factor receptor bound protein 2)
- LAMA2 (laminin subunit alpha 2)
- NPM1 (nucleophosmin 1)
- SELP (selectin P)
- SRC (SRC proto-oncogene, non-receptor tyrosine kinase)
- STAT1 (signal transducer and activator of transcription 1)
- STAT3 (signal transducer and activator of transcription 3)
- SVEP1 (sushi, von Willebrand factor type A, EGF and pentraxin domain containing 1)
- TIMD4 (T cell immunoglobulin and mucin domain containing 4)
- YWHAB (tyrosine 3-monooxygenase/tryptophan 5-monooxygenase activation protein beta)
- YWHAE (tyrosine 3-monooxygenase/tryptophan 5-monooxygenase activation protein epsilon)
- YWHAQ (tyrosine 3-monooxygenase/tryptophan 5-monooxygenase activation protein theta)
- YWHAZ (tyrosine 3-monooxygenase/tryptophan 5-monooxygenase activation protein zeta)
